malonyl-CoA biosynthetic process
Gallus gallus, Gene Ontology annotations

The chemical reactions and pathways resulting in the formation of malonyl-CoA, the S-malonyl derivative of coenzyme A.

Identifier: GO:2001295
Synonyms: malonyl-CoA anabolism; malonyl-CoA biosynthesis; malonyl-CoA formation; malonyl-CoA synthesis
Parent terms: is a acyl-CoA biosynthetic process; is a malonyl-CoA metabolic process
Aspect: biological process
Evidence codes: IDA direct assay; IEA electronic annotation; TAS traceable author statement

Genes annotated directly (3):
- ACACA (acetyl-CoA carboxylase alpha): involved in, IDA PMID:13998335; TAS PMID:6119314; IEA
- ACACB (acetyl-CoA carboxylase beta): involved in, IEA
- ACLY (ATP citrate lyase): involved in, IEA
